Gene list: TEKT4
Species: Homo sapiens
Database: Enrichr library BioPlex 2017
Set type: proteins that physically interact with the named protein or belong to its complex
Resource: http://bioplex.hms.harvard.edu/

Genes (10):
ABRAXAS1 ADSL CFAP410 CLOCK COG2 COG4 CRY1 CRY2 NDE1 NEK1
